stiffness
Homo sapiens, Harmonizome dataset GeneRIF Biological Term Annotations

Set type: biological term
Association: gene-biological term associations from literature-supported statements describing functions of genes
Measurement: association by literature curation

Genes (116):
- ACE (angiotensin I converting enzyme)
- ADCY10 (adenylate cyclase 10)
- ADIPOQ (adiponectin, C1Q and collagen domain containing)
- ADIPOR1 (adiponectin receptor 1)
- ADIPOR2 (adiponectin receptor 2)
- AGER (advanced glycosylation end-product specific receptor)
- AGT (angiotensinogen)
- AGTR1 (angiotensin II receptor type 1)
- AHSG (alpha 2-HS glycoprotein)
- ALB (albumin)
- AMPD1 (adenosine monophosphate deaminase 1)
- ANGPT2 (angiopoietin 2)
- APOB (apolipoprotein B)
- APP (amyloid beta precursor protein)
- ARHGEF2 (Rho/Rac guanine nucleotide exchange factor 2)
- B2M (beta-2-microglobulin)
- BMP2 (bone morphogenetic protein 2)
- BMP4 (bone morphogenetic protein 4)
- CAMP (cathelicidin antimicrobial peptide)
- CAV3 (caveolin 3)
- CCL2 (C-C motif chemokine ligand 2)
- CD14 (CD14 molecule)
- CHI3L1 (chitinase 3 like 1)
- CLCN1 (chloride voltage-gated channel 1)
- COL4A1 (collagen type IV alpha 1 chain)
- COL5A1 (collagen type V alpha 1 chain)
- COMT (catechol-O-methyltransferase)
- COQ10A (coenzyme Q10A)
- CRP (C-reactive protein)
- CST3 (cystatin C)
- CYBA (cytochrome b-245 alpha chain)
- CYP11B2 (cytochrome P450 family 11 subfamily B member 2)
- CYP17A1 (cytochrome P450 family 17 subfamily A member 1)
- CYP19A1 (cytochrome P450 family 19 subfamily A member 1)
- DCN (decorin)
- DES (desmin)
- DHCR7 (7-dehydrocholesterol reductase)
- DKK1 (dickkopf Wnt signaling pathway inhibitor 1)
- EDN1 (endothelin 1)
- ELN (elastin)
- ESR1 (estrogen receptor 1)
- ESR2 (estrogen receptor 2)
- FABP2 (fatty acid binding protein 2)
- FABP4 (fatty acid binding protein 4)
- FBN1 (fibrillin 1)
- FGF21 (fibroblast growth factor 21)
- GC (GC vitamin D binding protein)
- GGT1 (gamma-glutamyltransferase 1)
- GGT2P (gamma-glutamyltransferase 2, pseudogene)
- GHRL (ghrelin and obestatin prepropeptide)
- GPC4 (glypican 4)
- GRK3 (G protein-coupled receptor kinase 3)
- HDAC6 (histone deacetylase 6)
- ICAM1 (intercellular adhesion molecule 1)
- IGF1 (insulin like growth factor 1)
- IL10 (interleukin 10)
- IL12A (interleukin 12A)
- IL18 (interleukin 18)
- IL1B (interleukin 1 beta)
- IL33R (interleukin 33 receptor)
- IL6 (interleukin 6)
- IL6R (interleukin 6 receptor)
- INHBB (inhibin subunit beta B)
- ITLN1 (intelectin 1)
- KL (klotho)
- LAMA1 (laminin subunit alpha 1)
- LMNA (lamin A/C)
- LMNB1 (lamin B1)
- LOX (lysyl oxidase)
- LOXL2 (lysyl oxidase like 2)
- LPA (lipoprotein(a))
- MBL2 (mannose binding lectin 2)
- MGP (matrix Gla protein)
- MIF (macrophage migration inhibitory factor)
- MMP2 (matrix metallopeptidase 2)
- MMP3 (matrix metallopeptidase 3)
- MMP9 (matrix metallopeptidase 9)
- MTHFR (methylenetetrahydrofolate reductase)
- MYCN (MYCN proto-oncogene, bHLH transcription factor)
- MYH2 (myosin heavy chain 2)
- MYH4 (myosin heavy chain 4)
- MYLK (myosin light chain kinase)
- NCF1 (neutrophil cytosolic factor 1)
- NFKB1 (nuclear factor kappa B subunit 1)
- NOS3 (nitric oxide synthase 3)
- NPPB (natriuretic peptide B)
- NR3C2 (nuclear receptor subfamily 3 group C member 2)
- OLR1 (oxidized low density lipoprotein receptor 1)
- P2RX7 (purinergic receptor P2X 7)
- PDGFB (platelet derived growth factor subunit B)
- PLAUR (plasminogen activator, urokinase receptor)
- PNPLA3 (patatin like domain 3, 1-acylglycerol-3-phosphate O-acyltransferase)
- PON1 (paraoxonase 1)
- PRKCA (protein kinase C alpha)
- PRL (prolactin)
- PTH (parathyroid hormone)
- PTX3 (pentraxin 3)
- RARRES2 (retinoic acid receptor responder 2)
- SCN4A (sodium voltage-gated channel alpha subunit 4)
- SEPTIN9 (septin 9)
- SERPINA1 (serpin family A member 1)
- SOST (sclerostin)
- SPP1 (secreted phosphoprotein 1)
- SREBF1 (sterol regulatory element binding transcription factor 1)
- TGFB1 (transforming growth factor beta 1)
- TGM2 (transglutaminase 2)
- TNF (tumor necrosis factor)
- TNFRSF11B (TNF receptor superfamily member 11b)
- TNFSF11 (TNF superfamily member 11)
- TOP2A (DNA topoisomerase II alpha)
- TOR1A (torsin family 1 member A)
- TTN (titin)
- TXNIP (thioredoxin interacting protein)
- VIM (vimentin)
- WWTR1 (WW domain containing transcription regulator 1)
- YAP1 (Yes1 associated transcriptional regulator)
